# PMC4450512-elife07186s003.xlsx-4hrPDGF-PDGF-LY Up

Organism: Homo sapiens
Source: Enrichr library Rummagene signatures
Set type: gene sets mined from supplementary tables of open-access papers
Resource: https://rummagene.com/

Labelled up (54):
- JAK3 (Janus kinase 3)
- RNF167 (ring finger protein 167)
- USP11 (ubiquitin specific peptidase 11)
- AMOTL2 (angiomotin like 2)
- TBL1Y (transducin beta like 1 Y-linked)
- LAMB2 (laminin subunit beta 2)
- INTS6L (integrator complex subunit 6 like)
- WDR45 (WD repeat domain 45)
- GPR157 (G protein-coupled receptor 157)
- MTERF1 (mitochondrial transcription termination factor 1)
- TXNIP (thioredoxin interacting protein)
- ARMCX6 (armadillo repeat containing X-linked 6)
- MXD1 (MAX dimerization protein 1)
- ASAP3 (ArfGAP with SH3 domain, ankyrin repeat and PH domain 3)
- LENG8 (leukocyte receptor cluster member 8)
- HMG20A (high mobility group 20A)
- ZNF395 (zinc finger protein 395)
- IP6K1 (inositol hexakisphosphate kinase 1)
- FOXO4 (forkhead box O4)
- IGDCC4 (immunoglobulin superfamily DCC subclass member 4)
- APH1B (aph-1B gamma-secretase subunit)
- MTHFS (methenyltetrahydrofolate synthetase)
- INHA (inhibin subunit alpha)
- CNNM2 (cyclin and CBS domain divalent metal cation transport mediator 2)
- MYLIP (myosin regulatory light chain interacting protein)
- ATG16L2 (autophagy related 16 like 2)
- ZFR2 (zinc finger RNA binding protein 2)
- AMT (aminomethyltransferase)
- TCTA (T cell leukemia translocation altered)
- ABCA1 (ATP binding cassette subfamily A member 1)
- YPEL2 (yippee like 2)
- CLK3 (CDC like kinase 3)
- PIK3R4 (phosphoinositide-3-kinase regulatory subunit 4)
- MED12 (mediator complex subunit 12)
- EFNA4 (ephrin A4)
- PDK2 (pyruvate dehydrogenase kinase 2)
- RIN2 (Ras and Rab interactor 2)
- PLXNA3 (plexin A3)
- ZNF467 (zinc finger protein 467)
- PRSS35 (serine protease 35)
- CACNB3 (calcium voltage-gated channel auxiliary subunit beta 3)
- RBM5 (RNA binding motif protein 5)
- IP6K2 (inositol hexakisphosphate kinase 2)
- FGF18 (fibroblast growth factor 18)
- PIAS1 (protein inhibitor of activated STAT 1)
- ACAA1 (acetyl-CoA acyltransferase 1)
- TRAFD1 (TRAF-type zinc finger domain containing 1)
- HDAC11 (histone deacetylase 11)
- KCNJ2 (potassium inwardly rectifying channel subfamily J member 2)
- SNX33 (sorting nexin 33)
- MTSS1 (MTSS I-BAR domain containing 1)
- TBL1X (transducin beta like 1 X-linked)
- PHIP (PHIP subunit of CUL4-Ring ligase complex)
- NFIX (nuclear factor I X)

Study: PMC4450512
